Pax5 (paired box 5) (part 1 of 4)
Mus musculus, TFLink, small- and large-scale evidence

Targets (12031):
Grb2, Canx, Efna4, Pdzd7, Tmem248, Anapc13, Nol8, Pex14, Ptpn21, Acap3, Rnf141, Msh4, Mau2, Pex11b, Gss, Plcb2, Vti1b, Lrig2, Tcea1, Slc2a3, Rtbdn, Mterf3, Braf, Ssx2ip, Luc7l,
Cenpb, Nrdc, Prorsd1, C2, Ly6g6c, Chrac1, Lpp, Adam10, Mecom, Lrrc3c, Nup37, Lsm6, Keap1, Mettl28, Dhx29, Ubqln4, Nop58, Rbm47, Paqr5, Adat1, Dst, Zbtb4, Stx6, B930094E09Rik, Sult6b1,
Hmox1, Itgb5, Polr2h, Cfap36, Porcn, N4bp2l1, Reep3, Dpp3, Rnase10, Slc13a3, Tbcel, Dchs2, Itga7, Laptm4b, Zfp28, Susd2, Cul7, Aph1c, Padi2, Klk1b16, Rgs6, Zfp808, Spata6, Ppil2, Nr1h2,
Tspyl1, Kbtbd12, Ppp3r1, Amot, Eps15, Tmem238, Abhd13, Pogk, Necab3, Stat5a, Scfd1, Dis3l, Kcnb1, Bmal1, Unc50, Exosc3, Mex3a, Snx22, Uqcrq, Focad, Pdzrn4, Grcc10, Mepce, Prim1, Pnma8a,
Stra6l, Rev3l, Rb1, Nek10, Gimap6, Tm2d1, Cep78, Wdr7, Shroom4, Eya2, Alkbh6, Nat14, Eif5b, Ppm1m, Eri2, Zmynd19, Bet1l, Atp6ap1, Rbp2, Drc12, Spata24, Egln1, Stambpl1, Zfyve9, Mzt2,
Polr3b, Xpnpep3, Rbm15, Fndc4, Plod1, Top2a, Tmem192, Lpl, Aip, Snupn, Rims2, Mrps10, Frs3, Selenoh, Zbtb49, Efnb1, Lman2l, Ephx4, Snx17, Cyb561, Kiaa0895, Surf6, Nexn, Gm21985, Map9,
Cfap61, Pard6g, Tbc1d13, Cox6b2, Ccdc66, Llgl1, Kmt2a, Suds3, Alox12b, Rab8b, Rfc2, Myo18a, Ppp1r1c, Cndp1, Dnajc27, Ky, Dll4, Ier2, Fem1c, Adam32, Zfp46, Apcdd1, Zfp748, Zfp180, Pcx,
F3, Ap5s1, Hells, Qsox2, Eef1d, Ppp1r13b, Spns3, Commd1, Zfp945, Foxj2, Znrd2, Sec23ip, Esrra, Kctd11, Myadml2, Cox7a2l, Rcc1l, Ncoa6, Rint1, Otub2, Ccl25, Rbm6, Snx5, Fibcd1, Nup155,
Mdp1, Eif6, Cttnbp2, Tbc1d15, Manba, Slc22a15, Gm14137, Chd8, Dusp23, Ankrd33b, Rasal1, Gsr, Fam43a, Sharpin, Zbtb12, Qtrt1, Etl4, Zfp275, Larp1, Rcan1, Aunip, Sprtn, Ism1, Rpl4, Lmo7,
Aldh8a1, Tbxa2r, Dlgap2, Creb3, Epb41l5, Ptpre, Wdr25, Zc3h15, Clcn6, Sin3b, Fam217b, Cd46, Oip5, Socs7, Catsperz, Dcp1a, Selenot, P4hb, Rbm42, Exoc3l4, Dkc1, Ccr6, D17H6S53E, Lins1, Usp18,
Mettl17, Arhgap17, Cbarp, Zfp354b, Tnfrsf26, Iglv3, Chordc1, P2ry2, Lpin3, Atp5po, Adgrv1, Sfswap, Adam3, Atxn7l3b, Klhl24, Dcst1, Smpd1, Baz2b, Dop1b, Naa25, Abcd4, Slc6a5, Dtwd1, Fam178b, Disp1,
Slc25a32, Odf2, Hnrnpa2b1, Yes1, Btg1, Nkap, Gm10720, Dag1, Brsk2, Cenpo, Cops7a, Hgfac, Cd22, Gpr68, Zfp976, Trbv12-2, Ube2g1, Klhl20, Adamts14, Ube2k, Bpifb9a, Cep162, Atg7, Zfp24, Rasl10b,
Nat9, Trib1, Prkcb, Bin2, Celsr3, Rprd2, Mycbp, Tmbim6, Samd10, Nol10, Slc11a2, Plxdc1, Ecscr, Serpinf1, Pigs, Gm11042, Epb41l4a, Haus3, Coro6, Mrpl36, Zfp523, Tcerg1, Nap1l4, Atad5, Flad1,
Tardbp, Cd3g, Naa20, Zfp457, Cdkn3, Rgs9, Abcb8, Cibar1, Uckl1, Tsnaxip1, Cstf2, Fhip2a, Fam228b, Hmcn2, Gpr137b, Golga5, Zfp213, Pheta1, Atp10a, Prkab1, Slc25a28, Elf1, Sh3bp2, Snrpf, Ogfr,
Pllp, Lrrc63, Lrrc49, Trub2, Sys1, Nfyc, Cep350, Trbj1-4, Nlk, Sec22a, Abca3, Anapc10, Cspg5, N4bp2, Rbm20, Atp8a2, Tpx2, Tnpo2, Dnai1, Supv3l1, Arhgef2, Pls1, Zc3h13, Ddx59, Rab15,
Cd164, Slc26a9, Pilra, Gpr160, Krtap19-4, Ccnc, Ccnl2, Zfp62, Rngtt, Zfyve19, Smim22, Rxrb, Tnpo3, Rap1b, Cfp, Oit3, Ube2w, Gap43, Ripk1, Bcar3, Gstt2, Immp2l, Vdac2, Ddit3, Ero1b,
Slc66a1, Galnt6, Trp53bp2, Psg16, Grwd1, Rpusd4, Ovol2, Slc4a7, Gpi1, Jagn1, Otud5, Gtf3c4, Spef2, Rtraf, C1qtnf1, Tamm41, Cul5, Josd1, Fancl, Mgat5, Plxdc2, Cct7, Sec62, Brme1, Pus7l,
Gcsh, Cdc42se1, App, Gbx1, Hras, Ptpdc1, Klhl7, Urod, Dld, Meis1, Rpl32, Rdh11, Slc7a15, Emb, Slc22a6, Eif2b2, Pigm, Plekha7, Fkbp1a, Ankrd13c, Mns1, Rag2, Spdya, Gm3604, Ndufa12,
Ifi27l2a, Tigit, Birc5, Zfp420, Dzip3, Ankrd37, Zfp788, Rbm48, Tmtc3, Ube2n, Cdk17, Hnrnpd, Flywch2, Tas1r1, Ech1, Ift140, Adcy6, Birc6, Tada1, Syk, Entpd6, Med4, Tuba1a, Pik3ap1, Ndst3,
Eri3, Fosl2, Cdc37l1, Tmem106b, Fam174c, Vamp4, Eif2a, Slc35f5, Cd69, Amotl2, Rsl1, Ccdc6, Rfc4, Acadl, Chmp5, Atf5, Rmnd5b, Ndufb2, Phf20, Cln5, Nsun5, Rsbn1l, Krt75, Nek4, Tpr,
Creld1, Cyb5d2, Erc1, Ccng2, Ccnd3, Kri1, Anapc15, Rnase4, Zdhhc12, Pdcl3, Helz, Rtkn2, Top6bl, Timp2, Nudt12, H2bc9, B3gnt9, Tjp1, Dis3l2, Fas, Leprot, Cryzl2, Zbtb32, Elmod2, Dnajb14,
Rpgrip1, Zcchc9, Scamp4, Vgll4, Kbtbd3, Cpq, H60b, Wdr90, Rif1, Fkbpl, Mcts1, Kat5, Filip1, Morn5, Dscam, Psmc3ip, Defb30, Slc45a4, Trpc4, Cd44, Nwd2, Cdc25a, Akip1, Prkar2b, Necab2,
Cyp1a2, Exoc4, Igkv8-27, Ip6k2, Dalrd3, Rcn1, Gna12, Mrps25, Sar1b, Dynll2, G2e3, Tm7sf2, Zfp563, Aldh4a1, Mprip, Mettl21a, Tial1, Kctd6, Tmem41a, Coq4, Rab11fip3, Tubg1, Cdkn1c, Brcc3, Casp8,
Ckap2, Ccdc30, Smarca5, Il20ra, Lefty2, Zcchc8, Ttll11, Reln, Myh7, Ccin, Furin, Pdf, Trpv2, Grik4, Cdk11b, Trpc6, Tspan15, Ric3, Zfp629, Sorcs1, St3gal4, Zfp185, Krt222, Vrk1, Cables2,
Evpl, Ubl4a, Faap24, Rfx4, Trmt9b, Ppp1r3c, Wbp1l, Derpc, Ube2q1, Ctsh, Prpf40b, Cnbp, Wipf2, Ifit1bl2, Hspa8, Ska2, Safb2, S100a10, Zfp709, Nars2, Rnf123, Golm1, Oosp1, Mthfsd, Faxc,
Pcnx3, Bicdl1, Rnase9, Chmp4b, Cluh, Gnb4, Acot4, Pacs1, Tmem167, Igf2r, Kmt2b, Anapc2, Rplp2, Agpat2, Tectb, Cyp4v3, Zbtb6, Cavin1, Fat4, Ecel1, Eif3e, Ddx54, Asns, Zc3h18, Cmip,
Pcbp1, Pctp, Irf8, Emp3, Alkbh5, Snrnp70, Ergic3, Zc3h7a, Cyp51, Nsl1, Sdc4, Smchd1, Apobec4, Cdc25c, Ino80c, Heatr5a, Eva1a, 5730522E02Rik, Pals2, Rnf111, Myl12a, Pbx1, Usp46, Zfp54, H2bc27,
Lrr1, H2-Q10, Cd1d1, Acad8, Gdpgp1, Marcks, Prr12, Kif13a, Nsd3, Tbc1d10a, Eif4a2, Rpl29, Icmt, Hoxa7, Styk1, Dennd3, Cd244a, Sec23a, Neurl3, Atp6v0b, Adam9, Pi4k2b, Cym, Polb, Prlhr,
Osbpl5, Spp1, Kat8, Glt1d1, Gm28042, Edem3, Psd, Mrps16, Peli1, Tbcb, Ark2c, Igkj3, Tspan18, Rheb, Exosc1, Irf7, Ring1, Ctr9, Gm20449, Chchd7, Myo6, Timm10, Sh3bp5l, Acsbg1, Dnm1,
Ptgfrn, Zfp385c, Gmpr, Zfp787, H2ac11, Scyl1, Sgk1, Shb, Apoe, Adnp, Sh3yl1, Fam53c, Kptn, Arhgap23, Ate1, Mdn1, Btbd1, Mlkl, Galr3, Snx18, Ywhag, Pak4, Irf2bp2, Rnf38, Spata2,
Zfp738, Mafg, Zfp280d, Nhs, Eci1, Zcchc7, Gm20518, Tpp1, Kctd13, Ddx46, Bola3, Dyrk3, Tmem204, Zfp217, Lztr1, Mboat7, Zswim5, Clpx, Ylpm1, Dmac1, Srfbp1, Rgcc, Chd7, Ubr5, Prrc2a,
Rbm12, Tyw3, Rgs2, Pdcl, Fhip1b, Sms, Gpatch2l, Mob2, Blvrb, Erlin1, Frat2, Gm6034, Eme1, Pik3cb, Zfp646, Oas1e, Zfp940, Rps23, Psmg2, Lef1, Tbc1d7, Thada, Yipf6, Adm, Cst3,
Capn15, Cetn2, Adamtsl5, Impdh2, Zfp444, A930004D18Rik, Setd1b, Snrk, Prrg1, Perp, Phactr2, Slc30a4, Slc35b2, Prkab2, Foxs1, Mro, Zdhhc2, Ccdc32, Scaf4, Suox, Tph2, Ctbp2, Set, Ceacam18, Rpgrip1l,
Zfp672, Arl5c, Selenon, Mrpl17, Cacnb2, Zfp607b, Sde2, Fads2, Kdm3a, Trip12, Usp2, Hmmr, Mettl5, Rgl2, Tspan13, Alpk2, Etfbkmt, Trbv23, Vpreb1a, Ube2e3, Uck1, Cacna1s, Washc1, Polr2m, Mllt10,
Ppard, Sema4f, Mrgpre, Trmt1l, Acer2, Nlrp1b, Copg2, Rbpms, Rps11, Ascl4, Chpt1, Sap30, Styxl1, Mtss2, Pan3, Usp47, Cd55b, Wipi1, Mzf1, Trav13-5, Hsd17b7, Fip1l1, Appl2, Hsd17b12, Larp7,
Gm20431, Mthfd2l, Faap20, Tmsb15l, Msl3l2, Ndufa11, Cers1, Gm4861, Tbc1d25, Dus4l, Mt1, Slc25a4, Mn1, Tnpo1, Clstn1, Gns, Cckar, G6pdx, Mical2, Vapb, Shcbp1, Psmd13, Mib1, Ptp4a2, Wdr33,
Rfxank, Zfp1006, Ptgr3, Tnik, Bspry, Maf, Phf21b, Ctdnep1, Or8g53, Homer3, Syndig1l, As3mt, Mief1, Wdr4, Cntfr, Scaf1, Fnip1, Tmem107, Dtnbp1, Hus1, Slc38a9, Klhdc8b, Lyl1, Mknk1, Brf1,
Sik3, Vps13c, Oxtr, Snap23, Tifa, Erap1, Dcun1d4, Gspt1, Ntan1, Thg1l, Usp49, Fbxo4, Kifap3, Dek, Ipmk, Zfand1, Xk, Tprn, Eno1, Primpol, Pak2, Sult4a1, Cdnf, Zfp101, Cox6a1,
Serpinb9, Irak3, Mgat4b, Scfd2, Marchf1, Psma3, Fam204a, Comtd1, Fkbp15, Gm14410, Gtpbp3, Zfp664, Nek6, Slc9a6, Bicral, Rnf130, Neil2, Cd248, Fads1, Magi3, Zfp575, Gm9949, Cog2, Pcgf2, Dpagt1,
Hemk2, Pafah1b3, Exosc9, Wls, Sesn1, Stxbp3, Vamp1, Dgkq, B4galt4, Tm6sf1, Rassf4, Tiam1, Mtco2, Pgr, Junb, Mapkapk3, Trim44, Dnttip1, Qrich1, Pigh, Ncapg2, Fzd5, Sh3pxd2b, Mast4, Klhdc9,
Mei1, Ccdc74a, Fam76b, Ca5b, Cggbp1, Ripk2, Plekha8, Rmc1, Adamtsl3, Cflar, Ube2d2a, Klhl8, Slc7a5, Cdh18, Lrp4, Hectd2, Dusp3, Gtf2f1, Ltn1, Cgn, Bbs4, Galns, Mllt1, Jmjd6, Gtf2e1,
Baiap2l1, Adgrl2, Zbtb25, Usp20, Eml3, Tbc1d9b, Syt11, Grap, Nelfe, Plpp1, Clic1, Polr3k, Unc13b, Zmynd8, Cd28, Phospho2, Cdc42ep3, Plekho2, Ino80d, Axl, Aktip, Cep170, Tedc1, Sec14l2, 4930523C07Rik,
Eri1, Uap1, Serpinb1a, Cstb, En2, Msrb1, Ltb, Tm4sf5, Grm6, Tgfa, Trappc2, Spa17, Lmbrd1, Casz1, Lrrfip2, Clcn5, Ampd3, Abcg2, Prkcsh, Nipsnap1, Ppid, Pus1, Apod, Zfp518b, Mto1,
Orc5, Spc25, Gps2, Ldlrad3, Zfp558, Stox1, Zfp560, Smarcc1, Gm3625, Ahsa1, Nsf, Tmem150c, Rpgr, Clk1, Cnrip1, Zbed4, Zfp790, Usp10, Efr3b, Pola1, Lpcat4, Anapc1, Trappc11, Tns1, Ift56,
Scaf11, G430095P16Rik, Tcta, Kif23, Agk, Slirp, Itga6, Dnah7c, Pcbp2, Hspa14, Ndrg2, Ube2m, Ncmap, Zfp74, Clpb, Ddo, Eeig2, Zfp114, Sphk1, Nup153, Mcm3ap, Snap29, Atxn10, Mettl9, Arih1,
Zfp696, Kcna3, Fam110a, Cep44, Mroh2b, Rwdd1, Tuba3a, Plcxd2, Spop, Slfn5, Lifr, Haus4, Plekhg4, Rap1a, Plekhg5, Otos, Stx1a, Plk3, Mmp10, Trp53i11, Opn1sw, Ago2, Rspry1, Ranbp6, Tle6,
Retsat, Atxn1l, Haspin, Mtfr2, Ppp4r1, Cibar2, Rnf2, Kbtbd8, Mrto4, Plxna3, Sec14l1, Hrh3, Alyref2, Epha5, Zfp428, Prex1, Zfp984, Scgn, Abcb4, Nr1d1, Epm2aip1, Trappc13, Nup85, Map4k1, Commd5,
Fastk, Nckipsd, Scn8a, Ankrd13a, Ybx1, Ints11, Spmip7, Pafah1b1, Unc80, Tsc22d2, Atg16l1, Rnf166, Skp1, Fzr1, Npff, Foxk1, Dcun1d5, Map2k6, 3110082J24Rik, Gda, Gtf2a1, Prpf18, Dgkd, Fam98b, Atp6v1c1,
Lat, Nsrp1, Spink10, Impact, Hpgd, Alkbh1, Tulp4, Cmc1, Hoxa1, Lsm8, 2310022A10Rik, Cd4, Ppip5k2, Stim2, Olfml3, Zfp677, Rassf5, Loxl3, Vars2, Adss2, Fer, Map3k1, Pygm, Nek3, Egf,
Rpl15, Med24, Pycr2, Tbce, Ier5, Syn2, Slc75a1, Cd82, Dnaaf1, Ephx1, Nptxr, Pex3, Vwf, Zfp346, Vegfa, Mrpl12, Wac, Med11, Tsc1, Vps37d, Stimate, Fkbp14, S1pr3, Hnrnpa3, Klhl21,
Traf3, Ranbp9, Larp1b, Abhd10, Amz1, Pml, Plat, Nadk2, Zfp326, Rab8a, Cnpy3, Gsdme, Cdkl2, Tmem63a, Gle1, Lrrn3, Hnrnpm, Reep6, Tmcc1, Itsn2, Rfc3, Rundc3a, Nod2, Zfp638, Crk,
Angel1, Hexim1, Slc39a11, Poc1b, Dcun1d1, Lpin2, C1galt1c1, Rrp15, Cfap126, Alox8, Rpp14, Tle3, Picalm, Aldh1b1, Gabarapl2, P2ry1, Myb, Cdc5l, Muc17, Rnh1, Mmp20, Wdfy3, Cchcr1, Spopl, Gabpb1,
Hdhd3, Fyn, Mrps18c, Hexb, Cdk5rap3, Mcu, Phb2, Nfkbid, Sh3bgr, Gm26920, Jak3, Ndst4, Ift46, Vrtn, Nicn1, Uck2, Palld, Klhl32, Rrp36, Ccz1, Nip7, Whrn, Ect2l, Ptpn23, Nr4a1,
4933406P04Rik, Txndc17, Cep104, Lsm14a, Dpp7, Chpf2, Minpp1, Gm42957, Dock6, Fem1b, Plekhg3, Ttyh2, Phf24, Tlcd2, Cep57, Rbm18, Tceal3, Fn3krp, Hgsnat, Cd200l1, Gmps, Tuba1c, Rybp, Adi1, Krtap10-33,
Ssh2, Arhgef4, L3mbtl2, Mavs, Slc26a6, Lag3, Fbxw7, Grb7, Rabl6, Ca6, Dynlrb2, Nek9, Naaa, Spry1, Sdr42e1, Bcl2l13, Tjap1, Ceacam10, Sh2b3, Exoc7, Rhbdf2, Herc3, Nsun4, Wdr12, Zfp593,
Etaa1, Gm867, Tppp, Sgms1, Bcl2l12, Tstd2, Vps8, Serinc4, Sema4c, Eml2, Itih1, Tfeb, Ganab, Dennd5a, H2bc4, Eef1akmt4, Tmem205, Hace1, Ccdc146, Uba1, Zfp532, Crocc, Dhrs3, Prlr, Alpk1,
Eme2, Adam18, Pemt, Ccdc12, Phf11b, Sf3a1, Prdx3, Cndp2, Psma2, Utp25, Zfp319, Rnf26, Alas1, Zc3h11a, Stat6, Aftph, Esyt1, Cox19, Pif1, Zfp536, Septin9, Tbl1x, Pin1, Dock11, Ing4,
Calhm1, Cpsf6, Donson, Cntn2, Nmnat1, Tnrc18, Snx27, Nanos1, Mrps15, Sec22b, Rcor1, Afmid, Dars1, Pglyrp2, Pfdn2, Trem1, Zfp688, Rpl39, Hook2, L3mbtl1, Rps29, Pick1, Acsf3, Ythdf3, Fxr1,
Gm12258, Nln, AU041133, Ubxn2b, Pop4, Fbxo42, Ifi208, Alkbh8, Igkv1-35, Yipf3, Lsm2, Agfg1, Add1, Eid2, Sh3gl3, Stambp, Ube2e1, Nsun6, Slc35e2, Dcaf7, Snrpc, Gpsm1, Pabpc1, Arcn1, Aasdh,
Larp4, Rpl9, Thap3, Gm20708, Nme9, Dip2b, Cdc50a, Amd1, Agap1, Prpf39, Cd33, Psd4, Epor, Zfp994, Ralgapa2, Oasl1, Dusp13, Mad1l1, Zmat1, Mylip, Morc3, Clrn3, Zkscan14, Zmym4, Muc1,
Ptpn9, Marchf5, Fbxw25, Slc25a36, Sart3, Gpr85, Fam53b, Shank1, Fstl3, Nudt6, Ms4a19, Sc5d, Mex3c, Tigar, Cldn10, Slco2a1, Chpf, Oaz1, St8sia4, Wdr54, Tecpr2, Gdpd1, Arhgdib, Specc1l, Hoxa11,
Prrx2, Azin2, Sugt1, Il7, Map2k3, Herc4, Pf4, Hmox2, Ik, Nfkbie, Slc68a2, Gmfg, Mrfap1, Cuedc1, Popdc1, Kcnj2, Atoh8, Armc8, Hnrnph1, Trpa1, Ifitm2, Zfp703, Cyb5rl, Cnbd2, Errfi1,
Zfp61, Leng9, Ptms, Alg10, 1500011B03Rik, Tfpt, Tshr, Gnpda2, Ctsa, Cyb5r4, Klhl9, Vmp1, Ubald2, Nim1k, Etfdh, Cops3, Jmjd4, Zscan29, Cdkn1b, Lonp1, Nckap1l, Sugp2, Prxl2a, Kif6, Atp23,
Nt5dc1, Dph5, Traf1, Zfand2a, Mmp15, Lgr5, Gm10964, Dusp7, Zfp335, Kctd5, Prnp, Arv1, Tsen2, H2-K1, Ptrhd1, Psph, Zfp111, Dgkg, Dnmt3l, P4ha1, Lrrc40, A130057D12Rik, Rpl8, Tsga10, Traj43,
Agrn, Six5, Lsg1, Paqr8, Ddhd1, Apex1, 3110001I22Rik, Eif1b, Sidt1, Atf3, Mmachc, Fam89a, Ivns1abp, Galt, Tmem38b, Srp68, Ttc1, Gm14305, Zfp324, Sar1a, Fabp12, Ghitm, Lhfpl7, Shisa9, Preb,
Rmnd5a, Sarm1, Arf6, Rbm4, Tyw2, Cdcp2, Mat2a, Ing5, Nars1, Catsperd, Eif2s1, Lnpk, Cep97, Supt4a, Cdh16, Klhl42, Fbxw9, Rbbp4, Mipol1, Eif2ak3, Mcat, Fdps, Pdlim7, Abcc2, Gm9922,
Msl2, Inca1, Fam76a, Sppl2a, P2ry14, Lysmd1, Zfp426, Rnf4, Bcas1, Tpm4, Sptlc2, Celf2, Blzf1, Serp1, Phactr4, Ninl, Fubp3, Tcf7l2, Tm9sf3, Trrap, Rap2a, Vps26a, Cacng2, Itgb3, Mrtfa,
Dnase2a, Pygo2, Rxylt1, Caskin2, Mideas, Smg5, Calcoco1, Lrrc47, Nyap1, Rnase6, Pax6, Hemgn, Dicer1, Sptssa, Racgap1, Vma12, Ppp2r3c, Gm28051, Uqcc4, Lta, Cacnb1, Dvl2, Rpl26, Ankrd39, Txlnb,
Nvl, Chd9, Hfe, Igf2bp1, Syngr4, Lamtor5, Rapsn, Akap8, Fgf9, Tuba4a, Exd2, Tmco4, Sbpl, Pdxp, Drosha, Mgst3, Pxn, Cdk16, Pigu, Emid1, Fntb, Mrpl54, Alk, Exosc5, Gnl3,
Magt1, Eif2ak1, Zwint, Dipk1c, Mettl13, Ankrd13d, Runx1t1, Snrnp40, Gpr171, Atraid, Tubgcp2, Il7r, Ndufaf3, Wdhd1, Rnf113a2, Hikeshi, Naa60, Rangrf, Ss18l2, Wdr45, Tex2, Cwc22, Srm, Igsf5, Enthd1,
Tmem129, Cdkn2d, H2ax, Bphl, Tm2d3, Nfatc2ip, Plscr3, Cenph, Efcab10, Cxcl2, Tufm, Ro60, Dennd10, Cfap210, Plekhh2, Cr1l, Npc2, Gm26596, Gxylt1, Baz1b, Asb4, Anapc7, Spata2l, Igkj1, Echdc2,
Ddx56, Exosc7, Hpgds, Bbs5, Hibadh, Nrg2, Dnajc2, Garem2, Sh3glb2, Fh1, Gimap7, Csf1r, Dynlt3, Cdc6, Snrnp35, Sox4, Uba3, Traf4, Cnppd1, Zfp821, Nub1, Bcan, Ggcx, Ipo11, Celf6,
Tec, Cebpg, Dhcr24, Il18rap, Taf13, Ppp6r3, Mfsd11, Ppp1r12b, Cd300a, Wdfy4, Cd48, Klf3, H2-T24, Jak2, Gm29427, Pwp2, Fibp, Nol3, Eaf2, Pcdh18, Dhrs11, Adam33, Styx, Acat1, Irak4,
Mospd2, Rasgef1c, Syn1, Zfp704, Hdgfl3, Sephs2, Ripk3, Rab9, Sez6, Nudt3, Prkcg, Ccng1, Hk2, Cep19, Rnls, Fam53a, Gypa, Osbpl1a, Zcchc2, Fosl1, Atp6v0e2, Hspa13, Chmp6, Ppcs, Iqgap2,
Dbf4, Utp18, Fads6, Zfp35, Gm5141, Ttc5, Grk4, Defb34, 1700003F12Rik, Cenpi, Vamp2, Mslnl, Clybl, Wdr36, Setd3, Ggt7, Ank1, Tubgcp4, Eng, Tctn1, Gm26965, Ms4a1, Rps18, Kansl1, Havcr2,
Zfp397, Zbtb26, Tsr3, Pcbd2, Hdc, Wfdc3, Aff1, Ciao2b, Ptpn4, Tinagl1, Kantr, Ifi204, Ngrn, Fam163a, Park7, Cstf2t, Dhps, Wdr18, Uggt2, Dgcr8, Tgtp1, Fbxw10, Abhd8, Cic, Ssbp2,
Cfap298, Snrnp25, Eif3f, Scin, Samtor, Zbtb2, Ddx1, Rin1, Nup188, Gpatch11, Pom121, Foxg1, Arap1, Msmo1, Slc1a5, Rinl, Xrra1, Tbk1, Slc17a6, Mocs3, Chac2, Rpl18, Slc25a11, Arl9, Sugct,
Ythdf1, Klhl6, Bend5, Dipk1b, Taf11, Zscan12, Crtc1, Neb, Gemin4, Tmem151a, Ift57, Prkci, Aldh7a1, Dysf, Aldh6a1, Ptprj, Tarbp2, Ccny, Mblac2, Hint1, Trim65, Cpeb3, Dyrk2, Nhsl1, Tlr4,
Tmem218, Adamtsl2, Stil, Crygn, Cspp1, Rps6ka1, Pdzd2, Arf2, Casp6, E2f3, Xndc1, Galnt7, Lmtk2, Schip1, Prkaca, Mon2, Fau, Papolg, Eaf1, Metap1, Lmo4, Ccdc181, Ampd2, Wdr81, Selenbp1,
Trav12-1, Ppp2r5a, Dlgap5, Ran, Plb1, Unc5b, Rbm17, Fryl, Cpeb1, Igkv20-101-2, Ccdc22, Xrcc2, Cat, Vps41, Pitpnm2, Golga4, Ribc1, Jup, 6030498E09Rik, Ndufb11, Smad5, Pla2g6, Taf6l, Zfp422, Gfy,
Bace2, Pih1d1, Cc2d1b, Il3ra, Ei24, Mfap1a, Stag1, Eif2b5, Tnfrsf22, Pigt, Slc25a46, Phkg2, Map3k5, S1pr1, Podxl, Entpd5, Xpo5, Bap1, Cfap119, Spink2, Ccndbp1, Pcm1, Nos1ap, Ide, Cebpd,
Nphp3, Psmg1, Or13g1, Smim13, Mamstr, Slc35b4, Il1r2, Relch, Tnni2, Zdhhc20, Selenom, Dgcr2, Tmem63b, Bdh1, Dlg4, Bptf, B3galt4, Dip2c, Armc10, Zfp266, Rgs18, Cd1d2, Arl10, Mlxip, Arrdc4,
Eci3, Map2k5, Plrg1, Glmn, Uchl3, Rad18, Selenos, Mpc1, Adat3, Pnkp, Ptpn7, Taf1a, Mrpl45, Kalrn, Erich6, Exo5, Chchd3, Zpld2, Rogdi, Coro2a, Eif1ad, Slc12a2, Traf2, Fuca2, Trio,
Dusp4, Ormdl2, Saal1, Pik3c3, Mms19, Ppdpf, Ppm1e, Ubl3, Ros1, Cd79a, Pym1, Slc5a6, Zfp628, Dctn5, Pds5a, Ppp1r21, Chst3, Acp6, Sec61a2, Ddah2, Prdm2, Kiz, Rbm34, Mtus1, Tmem40,
Sync, Ctps2, Ankrd40, Hsp90aa1, Eif3j1, Capn5, Dcdc2a, Ifngr2, Arg2, Mucl3, Il9r, Syap1, Fgfr1, Polr2f, Fbxo11, Pkp2, Cbfb, Cul4a, Gm8113, Alg3, Edem1, Nupr2, Gpat3, Ybx2, Litafd,
Tram1, Tex30, Tagln2, Tusc2, Abcb1b, Hltf, Psmd1, Kif3c, Prr15l, Igkv3-10, 2200002D01Rik, Tgfbi, Rplp0, Trp53rkb, Grm2, Usp33, Pdia3, Snf8, Ddt, Araf, Sptbn4, Brd4, Sntb2, Sdha, Epb41l2,
Gpr183, Cldn4, Cadm4, Arid4a, Lipc, Gpr84, Ercc6, Rbfa, Mlx, Elp1, Ube2r2, Tnfsf10, Rpl22l1, Rab14, Psmb7, Pknox2, Cited4, Ceacam19, Defb23, Nsfl1c, Cyp11a1, Tmpo, Nceh1, Ogfod2, Arhgap21,
Wdpcp, Vps39, Col4a4, Ddx6, Prpf38b, Cops5, Nkx1-1, Wdr48, Synpo2, Ensa, Klc2, Tomm6, Rai1, Nkiras2, Dnajc1, Glmp, Ppp1r36dn, Zfp740, Sgce, Ttll12, Wfdc15a, Me1, Rnf182, Asf1a, Galc,
Rcl1, Adamtsl4, Bcdin3d, Isg15, Cand1, Ppp2r1a, Uba6, Marchf2, Bcl2l14, Nebl, Tmprss13, Hsd3b7, Dph2, Skp2, Mix23, Tspan33, Nfam1, Esco2, Stox2, Lclat1, Trav13-2, Itpr1, Slu7, Muc20, Slc25a30,
Rab4a, Ryr2, Cdc40, Echdc3, Atf1, Ctsd, Nudt21, Ndc1, Cxcr5, Spcs2, Ttc4, Fam187b, Smpd2, Nckap5l, Rsph3b, Trp53inp2, Pfkfb3, Wsb2, Pias4, Rwdd4a, Kif9, Drg2, Cenpk, Dhx9, Nrxn1,
Tmem44, Arhgef10, Utp20, Polr3gl, Megf8, Hdac10, Mrpl35, Rnf19a, Dixdc1, Bhlhe41, Sufu, Ascc3, Clptm1, Npat, B3galt1, Zfp932, Dstyk, Smad9, Ccdc39, Pfkp, Spata33, Hipk1, Tmem275, Lmo1, Prn,
Stxbp6, Epx, Myo1h, Ferry3, Ncf1, Pank1, Dusp6, Spmip11, Adipor2, Ctbp1, Cnih4, Zfp141, Stk32a, Acaa1a, Igsf3, Or52n4, Mmut, Ccdc92b, Pard3b, Ncbp2as2, Mrpl1, Rbpj, Lig4, Gm44503, Ccdc3,
Serinc5, Ifit3b, Rbbp6, Smim45, Zfp69, Ubtd1, Tmem42, Togaram1, Spg21, Ninj1, Haus2, Tgfb3, Cmah, Lrrc58, Naa35, Ppp6r1, Lancl1, Zfp948, Akap9, Zbtb38, Igkv5-43, Flrt1, Slc16a13, Crebl2, Mllt11,
Cartpt, Zfand5, Prepl, Hdac8, Tcf19, Hirip3, Trav6d-5, Tlr9, Efcab11, Phlda1, Dnai7, Aspa, Sgk3, Slc27a4, Nek11, Glul, Pgrmc1, Atp5mc1, Iftap, Znrf3, Smoc1, Akt1, Asf1b, Ptgs2, Cwf19l1,
Ttc16, Suv39h1, Pip5k1a, Scoc, Alg8, Kdsr, Acvr2a, Mks1, Gm10190, Fcgr3, Tspear, Usp34, Spo11, Ubr7, Mutyh, Mtcp1, Ppp1r10, Lrwd1, Ell2, Supt5, Mettl27, Hs3st2, Stxbp1, Akap11, Tmem67,
Flvcr2, Slc7a1, Nme7, Taok1, Npdc1, Erg28, Tbc1d9, Gtf2h5, Taf1c, Capzb, Mcpt8, Drc3, Tmem65, Gng12, Camk2n2, Gfra1, Chka, Tpgs1, Prkdc, Wfs1, Cmc2, Psmb6, Ubxn10, Ppat, Psap,
Gpn3, Atp10d, Gorab, Depdc5, Ccdc59, Atf4, Yjefn3, Slc25a40, Cd3d, Coq9, Gypc, Casp2, Phlpp1, Vps26c, Tspoap1, Arhgef28, Dgkz, Ids, Hnrnph3, Gemin8, Rps27, Iqcg, Opn1mw, Tob1, Igkv2-112,
Isl2, Sh2b1, Ap2a2, Lfng, Tfb2m, Gm28043, Sdk1, Rab24, Dmkn, Mettl25, Micu2, Phldb3, Lmf1, Ccdc38, Zbtb8os, Prg3, Slc25a20, Pop5, Rab5if, Sgsm2, Tmem260, Psme3ip1, Mtrf1l, Mgst1, Snapc3,
Ncln, Lgi4, Zfp174, Grn, Stat3, Foxk2, Scimp, Ino80b, Rexo2, Lmna, Pdcd2l, Eif4g3, B4galt7, Mtnd6, Cmtr2, Asb13, Tspan4, Map3k7, Tcof1, Tgfbrap1, Apbb1ip, Rell2, Lix1, Ccnt2, Slc35d1,
Ttll5, Znhit2, Vps36, Ppp2r2d, Tor3a, Ostc, Rnf44, Ak8, Pcid2, Il21r, Trp53inp1, Rtn1, Dcun1d3, Atg4b, Fzd9, Zfp36, Nsun7, Lypla2, Espl1, Cyb5r1, Gm20517, Vkorc1l1, Atp5mk, Kdm8, N4bp3,
Wnk1, Thbs3, Phlda3, Tnfrsf21, Ndufaf5, Gk5, Igfbp2, Dnajc30, Ccl3, Rcan2, Ddb2, Plppr4, Asb3, Trim12c, Map4, Arl6ip1, Dhrs9, Diaph1, Ngdn, Chrna9, Mtx1, Dhx33, Secisbp2l, Stk24, Sirt4,
Gm10715, Afap1l1, Hectd4, Sh3gl1, Nfya, Cnep1r1, Inpp5b, Tnfrsf10b, Golga1, Aars1, Tnfaip8, Atox1, Usp13, Plekhm1, Ebag9, Gm14325, Nedd1, Gab1, Rrp7a, Glod4, Nkapd1, Or11a4, Zranb2, Antkmt, Igkv4-63,
Erlin2, Neurl4, St14, Tmem161b, Ipo8, Uba52, Ctdp1, Krcc1, Rps10, Aplf, Rhou, Gse1, Tmem132a, Fyco1, Wrn, Mrtfb, Clpp, Abcf2, Phkb, Clptm1l, Cbln2, Ptk2, Smad1, Cdca7, Apold1,
Nfia, Epb41, Stk25, Mrm1, Dusp8, Rps21, Duox2, Ark2n, Chtf8, Acox3, Ap5m1, Prkaa1, Prr13, Acot1, Mcmbp, Pcf11, Zscan2, Uri1, Taf3, Klf5, Nid2, Lrif1, Dnase1l1, Tmcc3, Pdxk,
Marveld1, Kcnab3, Slc8a3, Cd37, Nrbp1, Farp1, Ppp1r11, Qpctl, Selenow, Dnaaf4, Cdc123, Gm17304, Sqor, Tmed4, Alg5, Mcf2l, Pros1, Ccr7, Sell, Impa1, Sf3b3, Sox13, Mkks, Ptbp3, Nuak1,
Rrp9, Phka2, Pus10, Adora2a, Zfp169, Atp5mc3, Pcyt1a, Dtnb, Sec24a, Tfg, Nhlrc3, 9430015G10Rik, Pnrc1, Tcaim, Tmem216, Pitpnm3, Them6, Med7, Mat2b, Frs2, Sco2, Pacc1, Zfp760, A630001G21Rik, Paxx,
Cpsf1, Arrdc5, Ccdc82, Gmds, Nav3, Cenpf, Kti12, Mis18bp1, Lctl, Fbrsl1, Gimap9, Washc5, Coxfa4, Clec2h, Stt3b, Mre11a, Sfxn1, Pusl1, Ago4, H1f3, Tmbim4, Stard5, Ap4m1, Kif17, Tmem163,
Pmepa1, Dnajc5, Mtch1, Lrrc24, Ube2d1, Lsm14b, Nkx6-1, Srpk3, Cpd, Ptpn14, Katnal2, Mgrn1, Tedc2, Ric1, Tfcp2, Spg7, Asb1, Ncoa1, Crisp1, Eif2ak2, Klhdc10, Vma22, Gpn2, Tspan2, Gm10717,
Mif4gd, Gpbar1, Nhsl2, Smc4, Zfp442, Psmg4, Nsd2, Rrp12, Mecp2, Cfap144, Atoh7, Orc2, Rnf114, Tbck, Sertad4, Dennd2b, Zfhx2, Dynlt1, Unc79, Tnni3, Zfp438, Paip2b, Hapln2, Trabd, Mapk11,
Gtpbp6, Zfat, Timm50, Stradb, Fam193b, Swap70, Abhd18, Banp, Dhx37, Tspan3, Alox5ap, Ms4a7, Bend4, Dis3, Gnl3l, Nuggc, Myo19, Bzw2, Slc44a1, Rps15a, Ighv8-4, Mad2l1, Upk3bl, Dnajb2, Zbed3,
Sema4b, Ints6l, Pdcd7, Ggct, Arf3, Adamts15, Ago3, Mmab, Prrt1, Cercam, Thrap3, Tmem219, Hprt1, Lbhd1, Glis3, Osbp, Slfn9, Zdhhc16, Fam161a, Slpi, Ap3m2, Cenpw, Cgrrf1, Rasa4, Tcp1,
Fabp5, Utp6, Rab40b, Crip2, Pbx4, Atosb, Pnisr, Akap5, Tceal9, Nfu1, Cyp20a1, Chst12, Polg, Ppie, Kdm5b, Gtf2ird1, Smim33, Ints1, Dennd4c, Hsd17b13, Olfm1, Ighv10-3, Lin28a, Tmem259, Rusc2,
Pptc7, Mdga1, Zik1, Heatr6, Agbl5, Ranbp2, Kcnt2, Gga3, Slc4a8, Golph3, Nabp2, Fat1, U2af1, Ppih, Nppc, Cenpl, Zcchc10, Wdr82, Smim26, Ciart, Cyp3a11, Ccdc191, Pno1, Cd83, Coxfa4l3,
Hivep2, Rin3, Fcer2a, Dnajb4, Cdkl1, Zfp395, Pm20d2, Zfp526, Ercc1, Kdm1a, Cdk5, Bloc1s6, Rbm19, Virma, Ncbp1, Paf1, Yif1a, Zfp383, Prmt5, Syde2, Galnt2, Asl, Ankrd46, Pbld2, Slit1,
Cstf1, Neil1, Rhno1, Zscan21, G3bp1, Map3k7cl, Zfp2, Gpr3, Upf3a, Npl, Vwa5a, Cox20, Slc35e1, Cbx4, Cd40, Mcrip1, Inpp5e, Arhgap45, Gfod2, Apeh, Ksr2, Reep2, Marchf3, Gabarap, Ebpl,
Tent2, Msantd1, Foxn2, Sap30bp, Pla1a, Mief2, Eif2b3, Ccl9, Pax3, Usp39, Cd24a, Slain1, Nfe2l2, Rbm38, Dcps, Atp8b3, Trim32, Apaf1, Rpl13, Catsper2, Acod1, Snx4, Cbll1, Pth2, Tspan32,
Sgip1, Ston2, Kctd2, Tmem79, Zcchc17, Trps1, Paxip1, Actr6, Hoatz, Cracr2b, Ankrd2, Ncaph, Parp8, Ift88, Swsap1, Abtb2, AA474408, Cacnb4, Cmya5, Cdca8, Sox6, Fancm, Cdca4, Sil1, Zfyve21,
Arsa, Sec24c, Rilpl2, Arpc3, Malsu1, Cdh23, Eps15l1, Gtf2e2, Nxt2, Hars1, Slc4a2, Rnf43, Atp9b, Sncb, Hmx2, Rnf31, Mafb, Slc6a4, Fbxo3, Nfatc2, Pum2, Ezh2, Pou4f1, Zfp971, Ep300,
Smarce1, Lama4, Scap, Rnpep, Rala, Peak1, Mapkbp1, Rpl23a, Ehd1, Phtf1, Cox17, Cyp39a1, Iglj2, Smim8, Higd2a, Cnot7, H6pd, Traf6, Pdhx, Atp1b2, Slc30a5, Mink1, BC049762, Rabep2, Adra1b,
Cnn2, Creb5, Tle1, Pds5b, Zcrb1, Mecr, Ttf2, Anxa1, Trub1, Nfatc3, Lipt2, Rgp1, Atp5me, Dnajb6, Uqcc1, Lcp2, Prrc2c, Clcn3, Pten, Rgs3, Ephb1, Gipc1, Hacd4, Atad2, Ppp1r18,
Heatr5b, Sdad1, Tlr5, Pik3c2a, Trmt11, Wdr73, Snrnp200, Slc41a2, Cep43, Gtf2ird2, Map3k9, Rdh12, Gm42878, Pstpip2, Ddit4, Asphd1, Xkr8, Dedd, Pank2, Dock4, Ckb, Ccdc28a, Prmt6, 9930111J21Rik2, Trp53bp1
